Organism: Macaca mulatta
Source: Gene Ontology annotations
Aspect: cellular component
Evidence codes: IBA biological aspect of ancestor; IEA electronic annotation

Genes annotated directly (1):
- STPG4 (sperm-tail PG-rich repeat containing 4): is active in, IBA | located in, IEA

Genes annotated directly: located in, IEA (8):
- AKAP8 (A-kinase anchoring protein 8)
- CBX1 (chromobox 1)
- CCNA2 (cyclin A2)
- METTL23 (methyltransferase like 23)
- RIF1 (replication timing regulatory factor 1)
- SLC2A1 (solute carrier family 2 member 1)
- TBP (TATA-box binding protein)
- TET3 (tet methylcytosine dioxygenase 3)

GO term: female pronucleus
The pronucleus originating from the ovum that is being fertilized.
Identifier: GO:0001939
Parent terms: is a pronucleus
